Organism: Homo sapiens
Source: Harmonizome dataset COMPARTMENTS Text-mining Protein Localization Evidence Scores
Set type: cellular component
Association: protein-cellular component associations from automated text-mining of biomedical literature
Measurement: association by text-mining

Genes (24):
- GRB2 (growth factor receptor bound protein 2)
- DVL3 (dishevelled segment polarity protein 3)
- GRAP2 (GRB2 related adaptor protein 2)
- EIF3A (eukaryotic translation initiation factor 3 subunit A)
- CSF2RA (colony stimulating factor 2 receptor subunit alpha)
- POLDIP3 (DNA polymerase delta interacting protein 3)
- BCR (BCR activator of RhoGEF and GTPase)
- DAB2 (DAB adaptor protein 2)
- DVL1 (dishevelled segment polarity protein 1)
- ZHX2 (zinc fingers and homeoboxes 2)
- FCGR2A (Fc gamma receptor IIa)
- EGFR (epidermal growth factor receptor)
- GHR (growth hormone receptor)
- HRAS (HRas proto-oncogene, GTPase)
- SUCLG2 (succinate-CoA ligase GDP-forming subunit beta)
- SRC (SRC proto-oncogene, non-receptor tyrosine kinase)
- RET (ret proto-oncogene)
- GRP (gastrin releasing peptide)
- GDNF (glial cell derived neurotrophic factor)
- SYK (spleen associated tyrosine kinase)
- MAPK14 (mitogen-activated protein kinase 14)
- FYN (FYN proto-oncogene, Src family tyrosine kinase)
- CALD1 (caldesmon 1)
- TRH (thyrotropin releasing hormone)

Set: shc-grb2-sos complex
A protein complex that contains Grb2, the adaptor protein Shc and the guanine nucleotide exchange factor Sos (or an ortholog thereof, such as mSos1), and is involved in linking EGFR activation to the p21-Ras pathway. (Gene Ontology, GO_0070619)
